RPLP0P6 (Homo sapiens): relations recorded in curated interaction databases

RPLP0P6 interacts with ANLN (BioGRID) [PMID 31586073]; AR (BioGRID) [PMID 32814769]; CDC42 (IntAct/BioGRID) [PMID 31980649]; CHMP4B (BioGRID) [PMID 22939629, 31586073]; CHMP4C (BioGRID) [PMID 31586073]; CIT (BioGRID) [PMID 31586073]; DKC1 (BioGRID) [PMID 22939629]; ECT2 (BioGRID) [PMID 31586073]; EEF1A1 (BioGRID) [PMID 22939629]; EEF1B2 (BioGRID) [PMID 22939629]; EEF2 (BioGRID) [PMID 22939629]; EIF3B (BioGRID) [PMID 22939629]; EIF4A1 (BioGRID) [PMID 22939629]; ESR1 (IntAct) [PMID 21182203, 25604459]; ESR2 (IntAct) [PMID 25604459]; EWSR1 (BioGRID) [PMID 24999758]; GNL3 (BioGRID) [PMID 22939629]; H2AC7 (BioGRID) [PMID 22939629]; HADHB (BioGRID) [PMID 31536960]; HECTD1 (BioGRID) [PMID 33711283]; HEXIM1 (BioGRID) [PMID 29845934]; HNRNPM (BioGRID) [PMID 22939629]; HSP90AB1 (BioGRID) [PMID 22939629]; HSPH1 (BioGRID) [PMID 22939629]; IKBKG (IntAct) [PMID 14743216].
RPLP0P6 interacts with ILF2 (BioGRID) [PMID 22939629]; ILF3 (BioGRID) [PMID 22939629]; IMPDH2 (BioGRID) [PMID 22939629]; JUN (IntAct) [PMID 25609649]; KCMF1 (BioGRID) [PMID 29511261]; KIF14 (BioGRID) [PMID 31586073]; KIF23 (BioGRID) [PMID 31586073]; LARP7 (BioGRID) [PMID 29845934]; LUC7L2 (BioGRID) [PMID 22939629]; MAP3K1 (IntAct) [PMID 14743216]; MAP3K14 (IntAct) [PMID 14743216]; MAP3K7 (IntAct) [PMID 14743216]; MAPT (IntAct) [PMID 26402096]; MAT2A (BioGRID) [PMID 22939629]; MCM2 (BioGRID) [PMID 25963833]; MEPCE (BioGRID) [PMID 29845934]; MOV10 (BioGRID) [PMID 22939629]; MTF1 (BioGRID) [PMID 28416769]; NCK1 (IntAct/BioGRID) [PMID 31980649]; NEK4 (IntAct/BioGRID) [PMID 25798074]; NFKB2 (IntAct) [PMID 14743216]; NFKBIB (IntAct) [PMID 14743216]; NOP2 (BioGRID) [PMID 22939629]; NOP58 (BioGRID) [PMID 22939629]; PPT1 (BioGRID) [PMID 26217791].
RPLP0P6 interacts with PRC1 (BioGRID) [PMID 31586073]; RAB5A (IntAct/BioGRID) [PMID 31980649]; RECQL4 (BioGRID) [PMID 29229926]; RELA (IntAct) [PMID 14743216]; RELB (IntAct) [PMID 14743216]; RIPK4 (IntAct/BioGRID) [PMID 26972000]; RPL10 (BioGRID) [PMID 22939629]; RPL10A (BioGRID) [PMID 22939629]; RPL10L (BioGRID) [PMID 22939629]; RPL11 (BioGRID) [PMID 22939629]; RPL12 (BioGRID) [PMID 22939629]; RPL13 (BioGRID) [PMID 22939629]; RPL14 (BioGRID) [PMID 22939629]; RPL15 (BioGRID) [PMID 22939629]; RPL17 (BioGRID) [PMID 22939629]; RPL18 (BioGRID) [PMID 22939629]; RPL18A (BioGRID) [PMID 22939629]; RPL19 (BioGRID) [PMID 22939629]; RPL21 (BioGRID) [PMID 22939629]; RPL22 (BioGRID) [PMID 22939629]; RPL23 (BioGRID) [PMID 22939629]; RPL23A (BioGRID) [PMID 22939629]; RPL24 (BioGRID) [PMID 22939629]; RPL27 (BioGRID) [PMID 22939629]; RPL29 (BioGRID) [PMID 22939629].
RPLP0P6 interacts with RPL3 (BioGRID) [PMID 22939629]; RPL30 (BioGRID) [PMID 22939629]; RPL31 (BioGRID) [PMID 22939629]; RPL32 (BioGRID) [PMID 22939629]; RPL37A (BioGRID) [PMID 22939629]; RPL4 (BioGRID) [PMID 22939629]; RPL5 (BioGRID) [PMID 22939629]; RPL6 (BioGRID) [PMID 22939629]; RPL7 (BioGRID) [PMID 22939629]; RPL7A (BioGRID) [PMID 22939629]; RPL8 (BioGRID) [PMID 22939629]; RPL9 (BioGRID) [PMID 22939629]; RPL9P7 (BioGRID) [PMID 22939629]; RPL9P8 (BioGRID) [PMID 22939629]; RPLP0 (BioGRID) [PMID 22939629]; RPLP1 (BioGRID) [PMID 22939629]; RPLP2 (BioGRID) [PMID 22939629]; RPS10 (BioGRID) [PMID 22939629]; RPS10P5 (BioGRID) [PMID 22939629]; RPS11 (BioGRID) [PMID 22939629]; RPS12 (BioGRID) [PMID 22939629]; RPS13 (BioGRID) [PMID 22939629]; RPS14 (BioGRID) [PMID 22939629]; RPS15A (BioGRID) [PMID 22939629]; RPS16 (BioGRID) [PMID 22939629].
RPLP0P6 interacts with RPS17 (BioGRID) [PMID 22939629]; RPS19 (BioGRID) [PMID 22939629]; RPS2 (BioGRID) [PMID 22939629]; RPS20 (BioGRID) [PMID 22939629]; RPS21 (BioGRID) [PMID 22939629]; RPS23 (BioGRID) [PMID 22939629]; RPS24 (BioGRID) [PMID 22939629]; RPS25 (BioGRID) [PMID 22939629]; RPS26 (BioGRID) [PMID 22939629]; RPS27A (BioGRID) [PMID 22939629]; RPS27L (BioGRID) [PMID 22939629]; RPS28 (BioGRID) [PMID 22939629]; RPS3 (BioGRID) [PMID 22939629]; RPS3A (BioGRID) [PMID 22939629]; RPS4X (BioGRID) [PMID 22939629]; RPS5 (BioGRID) [PMID 22939629]; RPS6 (BioGRID) [PMID 22939629]; RPS7 (BioGRID) [PMID 22939629]; RPS8 (BioGRID) [PMID 22939629]; RPSA (BioGRID) [PMID 22939629]; RUFY1 (BioGRID) [PMID 36282215]; SLC25A4 (BioGRID) [PMID 22939629]; SLC25A6 (BioGRID) [PMID 22939629]; SNU13 (BioGRID) [PMID 22939629]; TARS1 (BioGRID) [PMID 22939629].
RPLP0P6 interacts with TBK1 (IntAct) [PMID 14743216]; TFCP2 (BioGRID) [PMID 31501420]; TOMM22 (BioGRID) [PMID 31536960]; TOMM40 (BioGRID) [PMID 31536960]; TRIM25 (IntAct) [PMID 22810585]; TRIM67 (BioGRID) [PMID 36215168]; TUBA1A (BioGRID) [PMID 22939629]; TUBA1B (BioGRID) [PMID 22939629]; U2AF1 (BioGRID) [PMID 22939629]; VDAC1 (BioGRID) [PMID 31536960]; VDAC3 (BioGRID) [PMID 31536960]; WWOX (BioGRID) [PMID 30619736]; YAP1 (BioGRID) [PMID 31501420].